Organism: Mus musculus
Source: Enrichr library MGI Mammalian Phenotype Level 4 2024
Set type: genes associated with a phenotype
Resource: http://www.informatics.jax.org/

Genes (29):
- Mogat2 (monoacylglycerol O-acyltransferase 2)
- Abcg1 (ATP binding cassette subfamily G member 1)
- Alg10 (ALG10 alpha-1,2-glucosyltransferase)
- Plin3 (perilipin 3)
- Slc27a5 (solute carrier family 27 (fatty acid transporter), member 5)
- Thra (thyroid hormone receptor alpha)
- Pitx3 (paired-like homeodomain transcription factor 3)
- Camkk2 (calcium/calmodulin-dependent protein kinase kinase 2, beta)
- Rimoc1 (RAB7A interacting MON1-CCZ1 complex subunit 1)
- Gpd2 (glycerol phosphate dehydrogenase 2, mitochondrial)
- Ucp1 (uncoupling protein 1 (mitochondrial, proton carrier))
- Serpine1 (serine (or cysteine) peptidase inhibitor, clade E, member 1)
- Hadh (hydroxyacyl-Coenzyme A dehydrogenase)
- Pparg (peroxisome proliferator activated receptor gamma)
- Bscl2 (BSCL2 lipid droplet biogenesis associated, seipin)
- Mchr1 (melanin-concentrating hormone receptor 1)
- Cidec (cell death-inducing DFFA-like effector c)
- Tgfb1 (transforming growth factor, beta 1)
- Timp3 (tissue inhibitor of metalloproteinase 3)
- Gpr82 (G protein-coupled receptor 82)
- Nr1d1 (nuclear receptor subfamily 1, group D, member 1)
- Tchp (trichoplein, keratin filament binding)
- Cbl (Cbl proto-oncogene)
- Il6 (interleukin 6)
- Mgll (monoglyceride lipase)
- Ntsr1 (neurotensin receptor 1)
- Prkar2b (protein kinase, cAMP dependent regulatory, type II beta)
- Tnks (tankyrase, TRF1-interacting ankyrin-related ADP-ribose polymerase)
- Lgmn (legumain)

Gene set: Increased Body Temperature MP:0005533
